# Vitelliform Macular Dystrophy 2

Organism: Rattus norvegicus
Source: Rat Genome Database disease ontology annotations
Evidence codes: ISO sequence orthology

Genes annotated directly (4):
- Best1 (bestrophin 1): ISO from OMIM; ISO from ClinVar PMID:10331951
- Impg1 (interphotoreceptor matrix proteoglycan 1): ISO from ClinVar PMID:25741868
- Prph2 (peripherin 2): ISO from ClinVar PMID:11139241
- Impg2 (interphotoreceptor matrix proteoglycan 2): ISO from ClinVar PMID:25741868

Identifier: DOID:9002891
Synonyms: Best's disease; Best disease; Best macular dystrophy; Best vitelliform macular dystrophy; Best Vitelliform Macular Dystrophy, Multifocal; BMD
Parent terms: is a vitelliform macular dystrophy
